Organism: Candida dubliniensis CD36
Source: Gene Ontology annotations
Aspect: biological process
Evidence codes: IEA electronic annotation

Genes annotated directly (3):
- IPL1 (aurora kinase): acts upstream of or within, IEA
- CDC14 (phosphoprotein phosphatase): acts upstream of or within, IEA
- CD36_87040 (uncharacterized protein): acts upstream of or within, IEA

Further genes annotated to more specific terms (13):
- CDC15 (serine/threonine protein kinase)
- CDC24 (Rho family guanine nucleotide exchange factor)
- CDC28 (cyclin-dependent serine/threonine-protein kinase)
- CDC5 (polo kinase)
- CNA1
- CST20 (mitogen-activated protein kinase kinase kinase kinase)
- DBF2 (serine/threonine-protein kinase)
- MKC1 (mitogen-activated serine/threonine-protein kinase)
- MOB1 (Mob1p)
- RGD1 (Rgd1p)
- RHO1 (Rho family GTPase)
- RIM15 (protein kinase)
- TEM1 (Ras family GTPase)

GO term: regulation of mitotic cytokinesis
Any process that modulates the frequency, rate or extent of mitotic cytokinesis.
Identifier: GO:1902412
Synonyms: regulation of cytokinesis after mitosis
Parent terms: is a regulation of cytokinesis
Regulates: regulates mitotic cytokinesis
Child terms with annotated genes: negative regulation of mitotic cytokinesis (3); regulation of mitotic cytokinetic process (13); positive regulation of mitotic cytokinesis (11)
